Organism: Drosophila melanogaster
Source: Alliance of Genome Resources curated wild-type expression

Genes expressed here (2):
- Ir41a (Ionotropic receptor 41a): (adult stage, in situ reporter) PMID:27145030
- Ir76b (Ionotropic receptor 76b): (adult stage, in situ reporter) PMID:27145030; (adult stage, in situ reporter) PMID:21940430

Structure: antennal lobe glomerulus VM6
Adult antennal lobe glomerulus found dorsal to glomerulus V and ventral to VC5 (Task et al., 2022). It can be subdivided into three (lateral, medial and ventral) compartments based on the axonal terminals of sensory neurons, but no divisions can be made based on projection neuron dendrite distribution (Task et al., 2022; Schlegel et al., 2021). It receives input from ammonia-responsive neurons (Vulpe et al., 2021).
Identifier: FBbt:00110029
Synonyms: antennal glomerulus VM6
Parent terms: is a adult olfactory antennal lobe glomerulus
